Organism: Homo sapiens
Source: miEAA, NPInter mature

microRNAs (7):
hsa-miR-374a-3p, hsa-miR-374c-5p, hsa-miR-300, hsa-miR-369-3p, hsa-miR-655-3p, hsa-miR-374b-3p, hsa-miR-381-3p

microRNA set: NONHSAG021046
